autosomal recessive intellectual developmental disorder 76
Homo sapiens, Rat Genome Database disease ontology annotations

An autosomal recessive intellectual developmental disorder that has material basis in homozygous mutation in the GRIA1 gene on chromosome 5q33.

Identifier: DOID:0081235
Synonyms: Mental Retardation, Autosomal Recessive 76; MRT76
Parent terms: is a autosomal recessive intellectual developmental disorder
Evidence codes: IAGP association of genotype and phenotype

Genes annotated directly (1):
- GRIA1 (glutamate ionotropic receptor AMPA type subunit 1): IAGP from ClinVar; IAGP from OMIM; IAGP from ClinVar PMID:23033978; 2 more
